PMC6095912-41598 2018 29708 MOESM5 ESM.xlsx-Low Vs High Metabric-Diferentially Expressed Genes Between Tumors Down-Modualting N 44 Vs Up-Modulating N 44 miR-342-3p
Homo sapiens, Enrichr library Rummagene signatures

Study: PMC6095912
Set type: gene sets mined from supplementary tables of open-access papers
Resource: https://rummagene.com/

Labelled up (913):
AACS, ABCA7, ABCB1, ABHD11, ABI3, ABI3BP, ACACB, ACAN, ACAP1, ACP5, ACSL3, ACSL5, ADA, ADAM7, ADAM9, ADAMDEC1, ADM, ADORA2A, ADRB2, AFMID, AHCY, AIM2, AKNA, ALDH1A1, ALDH2,
ALDOA, ALOX5, ALPL, AMD1, AMTN, ANKRD29, ANKRD37, ANXA2, ANXA2P2, ANXA2R, ANXA3, AP1S1, APBB1IP, APOBEC3B, APOBEC3D, APOBEC3F, APOBEC3G, APOBEC3H, APOC1, APOE, APP, ARF4, ARHGAP15, ARHGAP25, ARHGAP30,
ARHGAP4, ARHGAP45, ARHGAP9, ARHGDIB, ARHGEF3, ARHGEF6, ARMH1, ARRDC5, ASNS, ATL2, ATP1B1, ATP2A3, ATP2C1, AZGP1, BACE2, BAIAP2L1, BAMBI, BANK1, BASP1, BATF, BCL11B, BIN1, BLK, BNIP3, BRSK1,
BTG2, BTG3, BTK, BTLA, C1QA, C1QB, C1QC, C2, C3, C7, CA2, CA9, CACNA1I, CACYBP, CALD1, CAMK1G, CAP2, CAPN3, CARMIL2, CASP1, CAV2, CBLC, CBLN3, CCDC32, CCL15,
CCL19, CCL21, CCL22, CCL23, CCL5, CCM2, CCNC, CCND2, CCR6, CCR7, CD151, CD19, CD2, CD24, CD247, CD27, CD37, CD38, CD3D, CD3E, CD3G, CD4, CD40, CD40LG, CD48,
CD5, CD52, CD53, CD55, CD6, CD69, CD7, CD72, CD74, CD79A, CD79B, CD83, CD84, CD86, CD8A, CD9, CDC42EP5, CDC42SE2, CDCA3, CDH1, CDH23, CDK12, CDK14, CDK6, CDS1,
CEBPA, CELF2, CGN, CH25H, CHAF1B, CHKB, CHN1, CHRM3, CHST7, CITED4, CKS1B, CLDN1, CLDN3, CLDN5, CLDN7, CLIP3, CMAS, CMTM4, CMTM8, CNTRL, COBL, COL10A1, COL11A1, CORO1A, COXFA4L2,
CPXM1, CPZ, CR2, CRACR2B, CRB3, CRYAB, CSF1R, CSF3R, CSN3, CST3, CST7, CTLA4, CTNNB1, CTSC, CTSH, CTSL, CTSV, CTSW, CXADR, CXCL12, CXCL13, CXCL9, CXCR3, CXCR5, CXCR6,
CYB561, CYB5R2, CYBA, CYBB, CYBC1, CYFIP2, CYP2J2, CYSLTR1, CYTH1, CYTIP, DAB2, DCAF6, DCSTAMP, DDR1, DEF6, DENND1C, DENND2D, DGKA, DHRS9, DHX58, DKK1, DLX5, DNAH1, DNAL4, DNASE1L3,
DOCK10, DOCK11, DOCK2, DOCK8, DOK2, DPEP2, DPT, DSC2, DSG1, DSG2, DSG3, DSP, DSTN, DYRK2, EBF1, EBPL, EFHD1, EFHD2, EFNA1, EGFL6, EGFR, EHF, EIF4H, ELF3, ELMO1,
EMP1, EMP3, ENPP2, ENSA, EOMES, EPHB4, EPSTI1, ERBB3, ERRFI1, ESM1, ESRP1, ETS1, EVI2A, EVI2B, EVL, EVPL, FAM107B, FAM43A, FAM53B, FAT1, FBN2, FBP1, FBXO32, FCER2, FCHSD2,
FCMR, FCN1, FCN2, FCRL3, FCRL5, FERMT3, FGD2, FGD3, FGL2, FGR, FKBP4, FLNB, FNBP1, FOLR2, FOLR3, FOXD1, FOXN2, FOXN3, FOXO1, FUCA1, FYN, FZD7, GALM, GAPT, GARIN5A,
GAS7, GBP1, GBP2, GBP3, GBP5, GCNT2, GFPT1, GGA2, GGH, GGT6, GIMAP4, GIMAP5, GIMAP6, GIMAP7, GINS2, GJB2, GLRB, GMDS, GMFG, GMIP, GNG2, GOLT1A, GPAA1, GPHRA, GPHRB,
GPR18, GPR183, GPR37, GPR65, GPSM3, GPT2, GPX3, GRAMD2B, GRAP, GRAPL, GRHL2, GRTP1, GSDMD, GZMA, GZMB, GZMH, GZMK, H1-2, H2AC18, H2AC19, H2AC25, H2AC4, H2AC8, H2BC13, H2BC5,
HACD1, HCLS1, HCST, HEBP2, HES1, HFE, HK3, HLA-DMA, HLA-DMB, HLA-DOA, HLA-DOB, HLA-DQA1, HLA-DQA2, HLA-DRA, HOMER2, HORMAD1, HOXC13, HSD11B1, ICAM2, ICOS, IFFO1, IFI30, IFI35, IFI44, IFI44L,
IFITM1, IFITM3, IFNG, IFNLR1, IGFLR1, IGLL1, IGLL5, IGSF3, IGSF6, IL10RA, IL16, IL17RB, IL17RC, IL18BP, IL18R1, IL18RAP, IL21R, IL2RG, IL33, IL4R, IL6ST, IL7R, IMPA2, INAVA, INPP5D,
IQGAP2, IRAG2, IRF1, IRF6, IRF7, IRF8, IRF9, IRX3, IRX5, ISG20, ITGAX, ITGB2, ITGB4, ITGB7, ITK, ITM2A, ITPR1, JADE2, JAML, JCHAIN, JMJD7-PLA2G4B, JUP, KANK1, KBTBD8, KCNK1,
KCNS3, KDELR3, KDF1, KEL, KHDRBS3, KIAA0513, KIAA1671, KLF2, KLHL3, KLHL6, KLRB1, KLRD1, KLRG1, KRT15, KRT16, KRT17, KRT18, KRT19, KRT23, KRT6A, KRT6B, KRT6C, KRT7, KRT8, KRT80,
KRT81, LAG3, LAMB3, LAMC2, LAMP3, LAPTM4B, LAPTM5, LAT, LAT2, LBH, LCP1, LEF1, LEMD1, LFNG, LGALS3BP, LGALS9, LGALS9B, LGALS9C, LILRA1, LILRA2, LILRA3, LILRA4, LILRA6, LILRB1, LILRB2,
LILRB5, LIME1, LOX, LPAR1, LPXN, LRATD2, LRCH4, LRRC1, LRRC42, LRRC75B, LRRFIP2, LRRN3, LSP1, LSR, LST1, LTA, LTB, LTBR, LY86, LY9, LY96, LYL1, LYPLA1, MAD2L1, MAF,
MAL, MAL2, MAN1C1, MANSC1, MAP1A, MAP4K1, MAP7, MARVELD3, MATK, MBOAT1, MBP, MCM4, MCOLN2, MFAP4, MFGE8, MGAT1, MGP, MGST1, MICA, MICAL1, MICB, MMP25, MMP9, MNDA, MOB3A,
MPC2, MPZL2, MRPL15, MRPS17, MRPS35, MTFR1, MVB12B, MVP, MX1, MX2, MYCBP2, MYLK, MYO1F, MYO1G, MZB1, N4BP2L2, NAMPT, NAPSA, NCF1, NCF1B, NCF1C, NCF4, NCKAP1, NCKAP1L, NCR3,
NECTIN4, NELL2, NET1, NFS1, NHSL3, NIBAN2, NIN, NKG7, NLRC5, NMU, NPL, NR1H3, NR2F6, NRROS, NRXN2, NUB1, OASL, OAT, OCLN, ODAM, OGT, OVOL2, P2RY10, P4HA2, PACSIN1,
PAG1, PAPLN, PAQR4, PAQR8, PARP10, PARP12, PARP14, PARVG, PASK, PATL2, PCDHB2, PCED1B, PCNX1, PDCD1, PDIA6, PDLIM3, PDPN, PDZK1IP1, PECAM1, PERP, PFN2, PGK1, PGM1, PGM5, PGRMC1,
PIK3CD, PIK3IP1, PIM2, PIP4K2A, PLA1A, PLA2G4B, PLA2G7, PLAC8, PLCB2, PLCG2, PLCL2, PLEK, PLEKHA2, PLEKHO1, PLEKHO2, PLOD2, PLPP2, PLS3, PMEPA1, PNOC, POLR2A, PON2, PON3, POP5, POU2AF1,
PPIC, PPM1H, PPM1M, PPP1R13L, PPP1R14C, PPP1R16B, PPP1R18, PPP3CB, PRDM1, PRDM8, PREX1, PRF1, PRKCB, PRKCH, PRPSAP1, PRRG2, PRSS8, PSMB10, PSMB8, PSMB9, PSME1, PSME2, PSTPIP1, PTGDS, PTGER4,
PTK2B, PTPN6, PTPN7, PTPRC, PTPRCAP, PTPRE, PTPRF, PTS, PTTG1IP, PVALB, PVRIG, PXDN, PXMP2, PYCR1, PYHIN1, RAB25, RAB33A, RAB37, RAB8B, RAC2, RAPGEF1, RAPGEF6, RARRES2, RASAL3, RASGRP2,
RASSF2, RASSF4, RASSF5, RCN2, REC8, RENBP, RESF1, RFTN1, RGL1, RGS18, RHBDF1, RHPN2, RHPN2P1, RIPPLY3, RNASE6, RNASET2, ROPN1, ROPN1B, RPL34, RPL39L, RPL6, RPLP0, RPLP0P6, RUNX3, RYK,
S100A10, S1PR4, SACK1D, SAMD3, SAMSN1, SAP25, SAP30, SASH3, SCIMP, SCRG1, SDC1, SDC4, SEL1L3, SELL, SEMA4D, SERINC2, SERPINB5, SERPING1, SERTAD4, SESN1, SETBP1, SFN, SFRP1, SH2D1A, SH2D3C,
SH3BGRL3, SH3BP1, SH3BP4, SH3TC1, SHC4, SHFL, SHROOM3, SIDT2, SIPA1, SKAP1, SLA, SLA2, SLAMF1, SLC12A2, SLC15A3, SLC16A1, SLC1A3, SLC25A10, SLC25A37, SLC25A4, SLC29A1, SLC29A3, SLC2A1, SLC2A6, SLC35A2,
SLC39A6, SLC3A2, SLC40A1, SLC44A3, SLC6A9, SLC7A6, SLC7A7, SLC9A9, SLCO2B1, SLFN11, SLFN13, SLPI, SMAGP, SMAP2, SOCS1, SORBS2, SOSTDC1, SOX4, SOX9, SP110, SP140, SP140L, SPI1, SPINT1, SPINT2,
SPOCK2, SPP1, SPR, SRD5A1, SRGN, SRP9, SSH2, SSR2, ST3GAL5, ST6GALNAC4, STAB1, STAMBPL1, STAT1, STAT2, STAT4, STAT5A, STC1, STC2, STEAP3, STK10, STK4, STX11, STX19, SUGCT, SUSD3,
SVEP1, SYK, SYNE3, SYT11, TACSTD2, TAGLN, TAP1, TAPBP, TBC1D10C, TBC1D2B, TBXAS1, TCEA1, TCF4, TCIRG1, TCL1A, TENT5B, TENT5C, TESPA1, TFAP2A, TFAP2C, TFB2M, TGFBR2, TGIF1, TGM2, THEMIS,
TIMD4, TIPRL, TLCD3A, TLR8, TM4SF1, TMEM119, TMEM125, TMEM132A, TMEM140, TMEM14A, TMEM176A, TMEM45A, TMEM54, TMEM79, TMSB15A, TNFAIP3, TNFAIP6, TNFRSF12A, TNFRSF13B, TNFRSF14, TNFRSF17, TNFRSF1B, TNFRSF25, TNFRSF4, TNFSF13,
TNFSF13B, TOX2, TPD52L1, TPI1, TPK1, TPM1, TPM2, TRA, TRAC, TRAF3IP3, TRAF5, TRANK1, TRAT1, TRIM2, TRIM29, TRIM38, TRPV2, TSC22D3, TSHZ2, TSPAN6, TSPAN7, TSPYL5, TTYH1, TUFT1, TUSC3,
TXNIP, TYROBP, UAP1, UBASH3A, UBE2T, UCK2, UCP2, UGCG, UQCRH, UQCRHL, VAMP1, VAMP5, VASN, VAV1, VCAM1, VEGFA, VGLL1, VGLL4, VLDLR, VPREB3, VWF, WARS1, WAS, WEE1, WIPF1,
XAF1, ZAP70, ZCCHC24, ZDHHC9, ZEB2, ZNF683, ZNF750, ZNF831, ZNG1A, ZNG1B, ZNG1C, ZNG1E, ZNG1F
